GO term: L-isoleucine:2-oxoglutarate transaminase activity
Species: Gallus gallus
Database: Gene Ontology annotations
Description: Catalysis of the reaction: L-isoleucine + 2-oxoglutarate = (S)-3-methyl-2-oxopentanoate + L-glutamate.
Identifier: GO:0052656
Synonyms: L-isoleucine aminotransferase activity; L-isoleucine-2-oxoglutarate transaminase activity
Parent terms: is a branched-chain-amino-acid:2-oxoglutarate transaminase activity
Aspect: molecular function
Evidence codes: IBA biological aspect of ancestor

Genes annotated directly (1):
- BCAT1 (branched chain amino acid transaminase 1): enables, IBA
